Disease: Fanconi anemia
Species: Drosophila melanogaster
Database: Alliance of Genome Resources disease annotations
Description: A congenital hypoplastic anemia characterized by progressive pancytopenia with bone marrow failure, variable congenital malformations and predisposition to develop hematological or solid tumors. It is a result of a genetic defect in a cluster of proteins responsible for DNA repair.
Identifier: DOID:13636
Synonyms: Fanconi's anaemia; Fanconi's anemia; Fanconi anaemia; Fanconi anemias; Fanconi hypoplastic anemia; Fanconi pancytopenia
Parent terms: is a congenital hypoplastic anemia; is a DNA Repair-Deficiency Disorders
Child terms with annotated genes: Fanconi anemia complementation group W (1); Fanconi anemia complementation group V (1); Fanconi anemia complementation group L (1); Fanconi anemia complementation group D2 (1); Fanconi anemia complementation group U (1); Fanconi anemia complementation group R (1); Fanconi anemia complementation group I (1); Fanconi anemia complementation group P (1); Fanconi anemia complementation group Q (1); Fanconi anemia complementation group O (1)
Evidence codes: IEA electronic annotation

Associated genes (12):
- Fancd2 (Fancd2): implicated, CEA (P{UAS-Fancd2.RNAi}unspecified) PMID:16860002 | implicated via orthology, IEA based on FANCD2 (Hsa), fcd-2 (Cel)
- FANCI (Fanconi anemia complementation group I): implicated via orthology, IEA based on FANCI (Hsa)
- Fancl (fancl): implicated, CEA (P{UAS-Fancl.RNAi}unspecified) PMID:16860002 | implicated via orthology, IEA based on Fancl (Mmu)
- Fancm (Fanconi anemia group M helicase): implicated via orthology, IEA based on MPH1 (Sce)
- GstT1 (Glutathione S transferase T1): implicated via orthology, IEA based on GSTT1 (Hsa)
- GstT2 (Glutathione S transferase T2): implicated via orthology, IEA based on GSTT1 (Hsa)
- GstT3 (Glutathione S transferase T3): implicated via orthology, IEA based on GSTT1 (Hsa)
- GstT4 (Glutathione S transferase T4): implicated via orthology, IEA based on GSTT1 (Hsa)
- mei-9 (meiotic 9): implicated via orthology, IEA based on RAD1 (Sce), xpf-1 (Cel)
- spn-A (spindle A): implicated via orthology, IEA based on rad51 (Dre)
- spn-D (spindle D): implicated via orthology, IEA based on rad51c (Dre)
- Usp1 (Ubiquitin specific protease 1): implicated via orthology, IEA based on Usp1 (Mmu)

Further genes annotated to more specific terms (4):
mus302, mus312, PolZ2, Xrcc2
